microRNA set: myeloid cell apoptotic process
Species: Homo sapiens
Database: miEAA, miRPathDB GO Biological process mature

microRNAs (21):
hsa-miR-133b, hsa-miR-184, hsa-miR-448, hsa-miR-181b-5p, hsa-miR-22-3p, hsa-miR-153-3p, hsa-miR-181c-5p, hsa-miR-181a-5p, hsa-miR-18a-5p, hsa-miR-125a-5p, hsa-miR-200c-3p, hsa-miR-223-3p, hsa-miR-214-3p, hsa-miR-451a, hsa-miR-376c-3p, hsa-miR-126-3p, hsa-miR-6826-5p, hsa-miR-146a-5p, hsa-miR-34a-3p, hsa-miR-125b-5p, hsa-miR-23b-3p
